NONHSAG016690
Homo sapiens, miEAA, NPInter mature

microRNAs (2):
hsa-miR-221-3p, hsa-miR-299-3p
